Inflammatory cell, Muscle
Mus musculus, CellMarker 2.0

Cell Ontology: CL:0009002
Papers: Muscle-specific deletion of SOCS3 increases the early inflammatory response but does not affect regeneration after myotoxic injury. Skeletal muscle 2016 (PMID 27800152)
Tissue: Muscle
Condition: normal

Marker genes (2):
- Adgre1 (adhesion G protein-coupled receptor E1): reported as F4/80; experiment (PMID 27800152)
- Cd68 (CD68 antigen): experiment (PMID 27800152)
